microRNA set: CCCCAUC
Species: Gallus gallus
Database: miEAA, miRBase Seed family mature

microRNAs (1):
- gga-miR-12249-3p
